# KLHL9

Organism: Homo sapiens
Source: miEAA, miRTarBase mature

microRNAs (26):
- hsa-miR-374a-5p
- hsa-miR-6892-3p
- hsa-miR-5580-3p
- hsa-miR-1277-5p
- hsa-miR-410-3p
- hsa-miR-374b-5p
- hsa-miR-5692c
- hsa-miR-6778-3p
- hsa-miR-4526
- hsa-miR-369-3p
- hsa-miR-301a-5p
- hsa-miR-3660
- hsa-miR-4469
- hsa-miR-190a-3p
- hsa-miR-6894-3p
- hsa-miR-5589-3p
- hsa-miR-1303
- hsa-miR-301b-5p
- hsa-miR-5692b
- hsa-miR-642a-5p
- hsa-miR-2276-5p
- hsa-miR-4763-5p
- hsa-miR-6719-3p
- hsa-miR-6730-3p
- hsa-miR-5011-5p
- hsa-miR-330-5p
